GO term: cell migration involved in endocardial cushion formation
Species: Rattus norvegicus
Database: Gene Ontology annotations
Description: The orderly movement of a cell from one site to another that will contribute to the formation of an endocardial cushion. The endocardial cushion is a specialized region of mesenchymal cells that will give rise to the heart septa and valves.
Identifier: GO:0003273
Parent terms: is a cell migration involved in heart development; part of endocardial cushion formation
Aspect: biological process
Evidence codes: IEA electronic annotation; ISO sequence orthology

Genes annotated directly (4):
- Dchs1 (dachsous cadherin-related 1): involved in, IEA; ISO
- Eng (endoglin): acts upstream of or within, ISO
- Notch1 (notch receptor 1): involved in, IEA; ISO
- Snai2 (snail family transcriptional repressor 2): involved in, ISO
